Compound: MPTP
Species: Homo sapiens
Database: DSigDB
Evidence: text mining of abstracts

Genes named with it (61):
- PPIF (peptidylprolyl isomerase F): PMID 21248121, 24979777, 21529244, 19616093, 24755650, 21955136
- CSF3 (colony stimulating factor 3): PMID 20951187, 20405343, 20405343, 22427327, 22427327
- DHFR (dihydrofolate reductase): PMID 21406233, 20523339, 21421816, 23583382, 23201226
- GFAP (glial fibrillary acidic protein): PMID 19644772, 22810218, 21320474, 20665698, 24223584, 24333323
- ABCA1 (ATP binding cassette subfamily A member 1): PMID 23283965, 22387674, 23307929, 23296837, 22432009, 23665112
- LDHA (lactate dehydrogenase A): PMID 22499510, 22554620, 22504012, 23423267, 23801622, 19095003
- PTX3 (pentraxin 3): PMID 23331067, 22885234, 23145024, 22815935, 23724014
- MAOB (monoamine oxidase B): PMID 21795029, 21855308, 23723572, 23723572, 21324658, 21324658
- PPARG (peroxisome proliferator activated receptor gamma): PMID 24620964, 22356806, 22391246, 21819568, 23145024, 22166418
- SLC7A1 (solute carrier family 7 member 1): PMID 20394532, 22236307, 20695011, 21736911, 20118623, 21449849
- BDNF-AS (BDNF antisense RNA): PMID 20583901, 20014115, 22912838, 21562748, 20623619, 21774947
- NDUFA5 (NADH:ubiquinone oxidoreductase subunit A5): PMID 23347961, 22387164, 22387164, 21188192, 23931755, 20207656
- TFAM (transcription factor A, mitochondrial): PMID 20727424, 22040668, 24389454, 21856379, 21856379
- GCH1 (GTP cyclohydrolase 1): PMID 20933577, 22701184, 20227323, 21315689, 21765998, 19882716
- TP53 (tumor protein p53): PMID 21760537, 22040668, 22565279, 24615518, 20490903, 24080830
- EPHB2 (EPH receptor B2): PMID 23361433, 20529589, 23063677, 23201226, 19693689
- IL6 (interleukin 6): PMID 22772723, 22772723, 20333481, 23764428, 20938211, 19908287
- ACO1 (aconitase 1): PMID 20828611, 20423338, 23376588, 23376588, 24788441
- CASP9 (caspase 9): PMID 24768735, 23109892, 20130848, 23423267, 20951784, 22565279
- PALS2 (protein associated with LIN7 2, MAGUK p55 family member): PMID 23500098, 21529244, 23331754, 20114039, 21419766, 20535997
- MRPL23 (mitochondrial ribosomal protein L23): PMID 20118279, 20227465, 23185535, 19681169, 23821591, 20186864
- CYCS (cytochrome c, somatic): PMID 23210631, 22178176, 20010851, 23639362, 20186864, 23291452
- CASP3 (caspase 3): PMID 22178176, 21562748, 22138428, 23523781, 20186864, 20828611
- CX3CL1 (C-X3-C motif chemokine ligand 1): PMID 23077045, 23077045, 23077045, 21071351, 22086235, 23724014
- SLC18A2 (solute carrier family 18 member A2): PMID 22359591, 24530271, 21586296, 21790809, 22634505, 22723923
- NONO (non-POU domain containing octamer binding): PMID 20472064, 20472064, 24220636, 22978631, 24273204
- CP (ceruloplasmin): PMID 25011704, 22940761, 22940761, 23424051, 23424051, 23424051
- BCL2 (BCL2 apoptosis regulator): PMID 22178176, 21558280, 20010851, 20623547, 22001429, 23639362
- ROS1 (ROS proto-oncogene 1, receptor tyrosine kinase): PMID 22474505, 22387164, 22405973, 20668412, 23353734, 24024751
- PTK2B (protein tyrosine kinase 2 beta): PMID 22871147, 23357113, 22138155, 22300030, 23848060, 20197647
- TRAPPC9 (trafficking protein particle complex subunit 9): PMID 19537929, 21431472, 24223584, 23190369, 23703110, 20407080
- MAPK3 (mitogen-activated protein kinase 3): PMID 22253830, 24786396, 20400621, 22764104, 20823226, 23357113
- HMOX1 (heme oxygenase 1): PMID 21050138, 23127405, 22666629, 20676377, 20676377, 23112876
- MPO (myeloperoxidase): PMID 24277448, 20882760, 20566832, 23504289, 21685323, 24273204
- MMP3 (matrix metallopeptidase 3): PMID 23853428, 23853428, 21951056, 20969476, 20969476
- PINK1 (PTEN induced kinase 1): PMID 22511790, 22630785, 22662171, 20600915, 24522549, 20939808
- DECR1 (2,4-dienoyl-CoA reductase 1): PMID 24604081, 20594931, 21092260, 22079984, 20407080, 21288472
- PARK7 (Parkinsonism associated deglycase): PMID 22511790, 20133695, 24269020, 22253830, 20708070, 22871147
- MFN2 (mitofusin 2): PMID 22493254, 22493254, 25020370, 24614510, 21605084
- SLC18A1 (solute carrier family 18 member A1): PMID 24530271, 24979780, 21586296, 21790809, 22634505, 23423933
- ISYNA1 (inositol-3-phosphate synthase 1): PMID 20541420, 21259327, 21259327, 22661311, 21265705, 20546706
- GPX1 (glutathione peroxidase 1): PMID 21804220, 21625423, 21736911, 20118623, 24604081, 24223235
- HSPD1 (heat shock protein family D (Hsp60) member 1): PMID 21322648, 23063677, 24886419, 24886419, 22978631
- HEBP1 (heme binding protein 1): PMID 22746536, 19908287, 22218995, 24719552, 20676377
- SLC25A20 (solute carrier family 25 member 20): PMID 19900486, 20064549, 22487770, 22227506, 24380588, 23530408
- TNF (tumor necrosis factor): PMID 24069062, 23050197, 22772723, 23497785, 20938211, 19908287
- TAOK1 (TAO kinase 1): PMID 24747612, 22227007, 20697819, 23744253, 21335487, 24726706
- ATP8A2 (ATPase phospholipid transporting 8A2): PMID 20423337, 21598287, 24979777, 24755650, 22313063, 20727424
- IDE (insulin degrading enzyme): PMID 24648001, 20034560, 23345222, 22975711, 22975711, 21217064
- MAOA (monoamine oxidase A): PMID 21971004, 21992679, 23665943, 23231395, 23585716
- SOD1 (superoxide dismutase 1): PMID 22474505, 24593945, 20666733, 22850634, 19680807, 22285391
- CDK5 (cyclin dependent kinase 5): PMID 23536182, 20473298, 20473298, 24792712, 24792712, 24600352
- PLAU (plasminogen activator, urokinase): PMID 21168394, 20531393, 22262884, 19767128, 23512787, 23791614
- SLC6A3 (solute carrier family 6 member 3): PMID 21315689, 20624443, 21107677, 22281418, 22359591, 23106974
- HSPA4 (heat shock protein family A (Hsp70) member 4): PMID 21782904, 21558280, 22198569, 21985244, 23063677
- WDTC1 (WD and tetratricopeptide repeats 1): PMID 22208177, 19597902, 22160850, 24349464, 24479321, 24946182
- GRM5 (glutamate metabotropic receptor 5): PMID 20036444, 22487770, 20074579, 21315648, 24392688, 20132464
- HTR4 (5-hydroxytryptamine receptor 4): PMID 24704796, 20434890, 20434890, 21051107, 23954709, 22940695
- IL10 (interleukin 10): PMID 23563022, 23563022, 22669749, 23548600, 21970803
- ARTN (artemin): PMID 23913185, 24071770, 24804730, 22745701, 20951784, 23122412
- NGF (nerve growth factor): PMID 22235396, 22941283, 23548600, 24262169, 22579457, 22306345
